Gene set: SUM1315MO2 (part 1 of 2)
Species: Homo sapiens
Database: Harmonizome dataset Heiser et al., PNAS, 2011 Cell Line Gene Expression Profiles
Set type: cell line
Association: gene-cell line associations by differential expression of gene across cell lines
Measurement: gene expression by microarray

High expression (1627):
B3GAT2, EPB41L3, RGS4, RTL9, DLX5, ITGA10, LRRC15, ZEB1, DOCK2, PCDH15, APBB1IP, DOCK10, CTNNA2, FNDC1, ZNF474, RPRM, MCTP1, SLC7A7, TRPM8, ANKRD7, TCF7, ADAMTS14, PRDM8, BCHE, RSPO2,
CACNA1A, CTRC, ADAMTS3, RFXAP, TMPRSS11A, LRFN5, FAP, RNF182, SYT14, BAALC, CMKLR1, EXOC1, FPGT, ARHGAP24, CTSB, ADRA1B, COL23A1, TAS2R4, PLAU, ANK2, POLR1H, ANPEP, GJA1, IQGAP1, MAGEA9,
ALX1, MAP2, NPTX1, ESD, TAF12, PIP5KL1, ZMYM6, ACVR1, RASA1, DCUN1D4, GJA3, SLC17A7, FIP1L1, PRELID3A, CEP135, CSTB, IL7, GEM, PDE4A, CHST3, GLI1, PHF7, FLRT2, DDR2, ABR,
MMP14, TMEM74, ZCCHC14, CFAP70, CLEC11A, RGS17, EDAR, DYNC1H1, XYLT1, SRPX, SPIRE1, HMOX1, RRAGC, HMGN4, CYP27C1, SLC39A14, DNAI4, DUSP19, GABBR1, CIB1, HMG20A, YES1, EVC2, NEU1, VPS26C,
VEGFC, NRP2, PRDM10, NPC1, VEPH1, SEPTIN2, OPRL1, MEX3B, SPHK1, NINJ2, CDR1, RAB31, ATM, PHC2, ZNF408, SEC31A, FGF5, TXLNA, DGKD, PSD3, NUP54, SLC13A4, ATG4C, SPAG9, PNMA2,
MTMR11, SNAPC2, SLC25A37, LANCL1, BTBD1, TXNDC12, MYO9A, PXK, GAS2L3, HTRA1, ANTXR2, BBS9, NOL7, LAPTM5, NSMAF, TAS2R5, ZWILCH, SMARCAL1, PCDHGB3, MT4, RAB39B, GLS, CDCP1, VCPIP1, DST,
KCNMA1, SH3KBP1, RCN3, TWIST1, TRO, MGAT4B, LSM10, SCFD2, ZNF454, MXRA8, TMC7, LRRC28, CDC25C, AMIGO2, AP3D1, PGBD1, STEAP1, ALS2, FKBP7, HSD17B14, SMPX, SYNJ1, LARP6, ITPR1, TEX15,
ZMYM1, ULBP1, POMGNT1, AKAP11, CAPG, ZRANB2, JAK1, SLC20A1, SSH1, NUDT3, PRKDC, ARTN, ARMCX2, CMTM3, CD83, ANKRD28, TNFSF9, TCP11, LY6G5B, SNX9, PPFIBP1, POMP, MRGPRF, IPO13, DYRK3,
KRTAP13-1, THAP10, MAP4K4, ZNF365, ZBTB9, LIMS1, EHD3, LRRC41, ZNF660, ARHGAP1, ZZZ3, IL31RA, CTHRC1, VAMP3, GYPC, DZIP3, ERLIN1, NRG2, KCNT2, FRMD5, NUDT10, STEAP3, CKLF, AGPAT4, NRDC,
ZNF318, BCAR3, UTP3, WHRN, RRP1, ARHGEF10, TYRL, KHDRBS3, ARMC1, NME7, ARL4C, PRDM16, ITGBL1, VIM, RANBP9, CALML4, SEPTIN11, NPM3, CCN3, EXOSC8, P4HA3, MYBL1, P3H1, SNAPC5, SQSTM1,
NANP, SEMA4B, PMS1, IL21R, ZMYM4, MRPS6, ZNF140, TIMP2, LRRC17, WNK1, PDGFRA, NR0B1, CSRP3, ASB5, NCAM1, GABRG1, STK32A, LRCH2, COL19A1, SNCA, PABPC5, NDP, DACT1, RRS1, CHSY1,
FAM133A, TRIT1, MEF2C, DPT, EPHA5, ANXA4, RAB3B, ZNF781, POLR3A, GALNT13, ADAM12, SF3A2, PCDH10, SLC38A6, SENP8, BIN1, SVIL, EPOR, MFAP5, POLR2B, PLAGL1, USP39, CETN3, SIN3A, HOXD13,
ZEB2, UAP1, WDR25, B3GALT5, PHF3, LOX, BRCA1, ZNF546, ZFP90, IFT57, RCOR2, SOAT1, HABP4, PSAP, CCDC141, JAM3, SEC31B, NARS1, CBLN3, PAQR8, UACA, ZDHHC1, HOXC8, CHST11, DIRC1,
EML1, PRRX1, KTI12, WIPF1, POLG2, FHL2, BCAT1, SMARCAD1, USP48, MSRB3, RCBTB2, SNUPN, DCK, TFB1M, TAS2R3, MME, ZHX3, RAB3C, RTL3, CEP192, ASPH, NCKAP1, UBR4, POLR1D, MBD5,
ADAM19, PTPN9, TSC22D1, ERH, ZNF771, ZFP2, MAT2A, RUFY3, KLHL3, BIN3, ZYG11B, ARHGAP22, RNF32, CUTA, PCDHB8, CD70, ST8SIA5, TAMALIN, HSPB3, CHST5, RNF144A, ITGA4, MEF2A, CANX, PYGB,
FAABTP, HEY1, BBS10, OR5M3, SGCA, VBP1, INPP5B, ADCY8, TSN, ELK3, CAST, GNG5, BCL7C, BPNT2, QRICH2, POPDC1, YARS1, GNPDA1, PSMA4, OR6K2, USP14, VPS26A, MYH15, PHF21A, MRGPRX2,
ITGB3BP, SACS, PPM1E, MRC2, BAG3, RIC8B, RPAP2, GLT8D1, IFNGR2, NUDT13, CD3D, ZYG11A, OR10Q1, PIGY, PRICKLE2, GNG8, PDGFC, WDR75, ZNF10, SMURF2, TEK, QTMAN, KIAA0586, ICA1L, MIER1,
DNAJC10, PROS1, SAGE1, RGS5, DPP9, S100PBP, NFATC4, SAFB2, THBS4, MDC1, OR13C8, EPHA3, POLR3G, PRRT2, TGIF1, DKK2, COX18, HMCN1, ZKSCAN3, UROD, UTP11, VAT1, LYSMD3, ARSK, CSPG4,
SLC17A5, GTF3A, NUDT11, CSF1, PTPRG, ENOSF1, PIP4P2, TIAM2, OR52W1, MDGA2, FKBP1B, CCDC74A, CORO1C, ADAMTSL5, STARD3NL, GGH, ATP10A, SLC4A4, EVI2A, SOD1, EBF3, CHST6, DPY19L2, ARHGAP17, NEGR1,
COL1A2, PCDH18, GPR179, TMEM119, CNR1, EFEMP2, ANKRD45, LAMA2, COL6A3, ZNF521, PLEKHF1, SIRT5, CHRDL1, SYT11, NAP1L3, RASD2, TRIM65, BMPER, ZNF514, ZNF132, OSBPL6, RHOQ, SERTAD2, PCDHB14, TAC3,
DCLK2, FTL, OR9Q2, HTR4, UNC45A, PRKCA, SIGLEC15, PHYH, VGLL4, LRRTM1, SATB2, EDA, SEH1L, ZNF491, SAFB, SNX16, KHDRBS1, JUN, PNOC, ETV1, PTPRH, DNAJB4, TWSG1, SLIT3, GPSM2,
SUPT3H, PCSK4, STARD8, OR8K3, RSPRY1, SMNDC1, OR4X2, RSU1, ZYX, LRRC42, MRPL40, PKD2, FMNL2, STC1, CXCL2, TRMT5, GALNT11, AMDHD1, TTC1, NUDCD2, MESD, WBP4, BBS4, MRFAP1L1, AHI1,
TRAPPC4, TRAPPC3, OR5M9, BNIP3L, SMAD3, THSD1, TAS2R10, ZNF605, SLC46A2, HOXD8, IAPP, EDC3, HSD17B11, ABT1, GEMIN6, NT5E, GSTO1, ZNF786, OR2AG1, IER2, CKB, RIOK2, PPP3CB, ABCC9, LUM,
GNL2, CDC34, NEU3, KLF6, NAV1, SEC14L1, SH3RF2, SLC24A2, WDR27, TNFSF4, FBXL7, WDFY3, NKX3-2, UBE2E3, ZNF391, ZNF84, HCN1, MAP1LC3B, RAB32, PWP1, FBXO30, LGALS3, ADGRE1, GART, ZNF438,
ITGB1, OR5P2, ECD, FBXO43, ABCF1, TWF2, RPL31P10, ZNF184, LBX1, ZC3H7A, SLC8A1, FBXL2, COG1, ADIPOQ, OR2C1, KCNK3, CHFR, EPDR1, TBPL1, AKAP13, MED14, PTPN14, CRYZL1, PARP3, F2R,
CCDC102A, ST3GAL3, KIF5B, NLGN1, IRAK2, ANKRD17, PRR16, ZC3H13, APPL2, ADGRB3, JMJD1C, MCM3AP, MACF1, DDIT3, PAXIP1, FOXJ3, RBM7, MLH3, BRCA2, CBX3, USO1, MPPE1, INTS10, UBE2Q2, XKR9,
OR2Z1, NPHP3, ISCU, ZNF281, PNMA1, ACTA2, MTFR1, DOK5, MARVELD1, CHD2, CEP76, ANKRD29, KCNQ5, VEGFD, DOCK7, NKX3-1, DSCR9, MAP2K5, GNAL, CDKL3, MAGEA1, GDNF, CCN4, COL5A2, NTNG2,
RIOX2, CACNA2D1, STX10, FBXO22, TMLHE, HFM1, COX5A, IGF2R, RWDD3, SEC23IP, SAP18, PARP6, SNX7, MDFIC, KATNAL1, KLHDC1, TRERF1, PPIL3, RAPGEF1, THNSL2, GNA12, PCBD1, S100A4, SGPP1, FZD8,
NAV3, ARHGAP4, SYNE1, STX8, SPAG17, NR0B2, MMP2, TICAM1, RNMT, CRTC3, FTMT, MAP1A, RAD50, BTK, BCL10, NFKB2, THBS3, THAP6, AGBL2, PAK3, DPY19L2P1, CLXN, EHD4, DDX50, LRRC37A3,
PLCE1, ATXN3, ATP6V1E2, IMPA2, DYDC2, KIAA0319, PAQR3, SIRPB1, DLEU1, CCN2, CXCL3, KBTBD6, MSC, DPH5, ART5, MPHOSPH8, HOXA4, TAFA1, F2RL1, LRRC49, RPRML, CXXC1, TCFL5, TPPP2, EYA1,
SAR1A, YPEL1, RRAS, TRPC4, RHOA, MMS19, CAMLG, USP28, PACRG, BMP10, OR1S1, HEXB, CHRNB3, ALDH1L2, IFI35, ICAM3, NAP1L1, SLC30A4, EXTL2, NUP43, ZNF358, EFHC1, GPBP1L1, FAM114A1, STK17A,
DIS3L, ST6GALNAC4, ANK1, MSTN, PTPRN, SNX2, TRBV5-6, HDAC9, CCN1, MAP3K15, PDCD5, LMO4, DPY19L2P2, HS1BP3, CSTF3, DTWD1, CHAC1, FMR1, PFN4, RND2, ZNF37A, ZNF25, CTBS, PCDHGA2, TCF4,
ZFHX4, SPATA8, P4HA1, SSBP4, ABI1, COG8, SH3BP5, GPC6, DOK1, LDB2, LYST, DNMBP, CCL21, PDCD11, DDIT4, PHF1, TMSB10, PCDHB13, NPC2, DUSP21, CDC7, MED8, HSD11B1L, TRIP11, LOXL4,
SAT2, LOXL1, COL1A1, TCF7L2, ZBTB25, HYAL3, KCTD18, IHH, CEP63, WASF3, AVPR2, GARS1, OR8B4, HSF2BP, CACNA1C, TSLP, TRMT1, ABCB1, WARS1, FNDC4, SRFBP1, NMNAT1, KCTD20, PPIL4, ZBTB40,
KLHL4, PRPSAP1, PRMT2, MAP3K3, BAG2, OLFML2B, VCL, CEP55, AP1M1, GNG11, DIXDC1, DZIP1, TCHH, DYNC1I2, GNG12, ELAC1, LDHAL6B, APOLD1, ENTPD6, CBR1, MTMR6, CCM2, TXNL1, CUBN, ASB2,
B3GALT1, GLIS3, DGKI, MRPS31, KATNAL2, SLC25A2, CARM1, ARID1A, NDST3, RUFY1, CDH19, GGCX, PLAUR, SDCBP, ZNF354C, CHIC2, SLC2A12, DPYSL2, MARCHF4, KLF2, LNPEP, ZC3H12B, FAM50A, ETS2, EFHC2,
ENPP4, RUFY2, SH3GL1, RAB23, DLX6, LAPTM4A, CD109, ZNF691, SESN2, DDX21, ZFYVE26, PRIM2, SH2D5, RPL4, NECAP2, SLC35E4, ENTHD1, OR5A1, SMAD7, NECTIN3, COPS4, CLIP3, ZNF667, SPOCK1, PYGO1,
CASP9, F2RL2, LRRC3, PPP2R5D, TIPRL, SH3GLB1, REM1, FOXL2, TLNRD1, MT1E, GPR34, ZNF559, RNF216, GOPC, NUDT9, ANKRD11, DOK6, PPIE, CCAR1, ZNF671, FAF1, NAP1L6P, SHOX2, MYOM3, CAMK4,
MUTYH, DOCK1, BFAR, LBX2, SLC24A5, MYPN, TM6SF1, TYMS, CTSG, RGS16, FBXO17, MON1B, CCNI, TCEAL9, RP1, RAPGEF6, ACTR10, FARP2, AMPD2, PRR7, RECQL, SLC38A12, GSTA4, RNF24, KIRREL1,
DYM, ME2, ATF7, CLOCK, MAGOH, TBPL2, EIF3I, HTR1D, ZNF317, TAAR1, OR6K6, SHC1, IFT38, RCHY1, LRP1, ZMIZ2, FOXP1, GRP, EXOC7, MSH4, RHOJ, MYO10, CIP2A, BEST3, HS2ST1,
CAMK1D, GNRH2, PIAS2, TMEM50B, CD99L2, ANGPTL4, MFAP2, ATP5MC3, TMEFF2, CPT1C, ARIH1, RB1CC1, NNT, CNKSR2, TRIM59, KRCC1, EMP3, SPART, H6PD, MLXIP, RABGGTB, LATS2, PTPN2, CCDC74B, HERPUD2,
PTPRQ, KEAP1, SOCS6, TECTA, ABL2, TXNDC2, MAP1B, BTD, LRRC40, CEP164, HERC5, CATSPER3, AMMECR1, STEAP2, PLOD1, STBD1, MED20, PRR14, RAB11FIP2, TAS2R41, OTC, POLR3D, TRAF3IP3, SPP1, USP11,
MTO1, ALPK2, FABP5, GNPNAT1, CSNK1G2, ZNF644, PRKAG2, AXL, TPM4, ZNF333, SDAD1, BBS12, HECW1, KYAT3, GPC3, TM4SF1, RRP1B, AP1S2, USP25, RTN1, BAP1, WDR12, HAS3, NUP58, SNIP1,
SLC25A42, ATP5MK, OPRPN, MRPL18, PABPC3, PSMB2, BIRC5, SKI, NUCLEOLIN, PRTFDC1, SLC26A10P, ENOPH1, OR4N5, FBN1, FFAR3, OR52E5, ANKRD44, POLR1A, BEX1, ADPGK, EVI5, ANXA5, TEX101, ALG5, OR8B12,
ZBTB1, ROCK1, SOHLH2, RNF212, SASH1, MAP3K2, ZSCAN12, FOSL1, CABYR, CLCN7, ACYP1, DCLRE1A, PDE8A, FBXO32, ACOT2, MTHFD2L, IMMT, GADD45A, EXOSC1, NFE2L2, KPNA6, SPATA7, XAGE5, SH3BGR, PAICS,
GORASP2, HSPA1L, APBA3, WDR7, TIPE1, PMFBP1, STARD6, PLCD1, ASCC1, SNCB, APOH, TMPRSS11D, TFPI, NEK9, TNFRSF1B, KIFBP, UFM1, ST3GAL2, THAP8, UBLCP1, CEND1, OAZ1, WFDC10B, ALDH5A1, TPD52L2,
PEX14, PTPN21, EID2B, FAM53A, DIAPH2, FTHL17, POPDC3, SLC66A1, ZNF788P, KCMF1, USP12, DUSP18, POLR1C, BTG1, PCDHB10, LHFPL6, ZNF354A, SIRT4, PPP3CC, CPS1, SLITRK2, VASH1, MAN1A1, MPP4, ORAI3,
GMNN, SIRPD, ADAM23, PIM2, SMARCA1, NQO1, SLC36A4, TM4SF18, IRX3, OR5D14, LZIC, RGS20, EYA4, MTHFD1, DFFA, ACD, SLC35F2, MATN1, SLC25A32, AGPS, PSG4, RNF214, SORBS2, GPR155, SCAPER,
EDNRB, ARMC3, OLFML2A, ABHD14B, LMO1, NOC3L, ZNF555, HDLBP, ZFHX3, TGFBI, LRCH1, EIF3G, RDH11, ATP6V1C1, ZCWPW2, HDDC2, SEPTIN7, NDC80, CXCL1, ZNF775, SCARB2, MAST2, AFG3L2, CGRRF1, NAGS,
POFUT3, NEXN, LIX1L, OR10A6, CPNE8, EIF3M, CBFB, ZMYND10, FXR1, KATNA1, TRAF1, TMEM42, GPR176, ST20, ELOVL4, ZFPM2, POP4, ZFYVE1, CHST14, OR6K3, TRIO, MTHFD1L, CDH11, TBXAS1, OR2G3,
TIGD7, TRPC1, GPR135, ELP4, ZNF560, TGOLN2, MBD1, ECM1, B4GALNT1, MTA1, UBL3, RSPO3, CCHCR1, MXD3, PRR3, MT1DP, NTNG1, ARID1B, DNAJB7, SEC16B, RSPH3, ZDHHC15, CAVIN3, HRH4, NPFFR1,
NGEF, PDE3A, AFAP1L1, OR4K13, KIF18A, TCEAL8, WDR89, SH3PXD2A, STX2, BPGM, GDF1, EIF3CL, BNC2, RPS24, BMP15, MCOLN2, ARHGEF6, YY2, CACNG3, TGFBR3, MYSM1, AXIN2, SLC6A15, HLX, CFL2,
SMCHD1, POFUT2, PRR11, WWTR1, DRD1, FAT4, LPIN2, RNF130, CLIP2, KRTAP17-1, ARL3, ANKRD12, BTBD2, ARL2BP, CTSK, MGA, USP32, TBCD, RIPPLY2, SSB, STK40, NRN1, CDK6, NRG1, PECAM1,
SFPQ, AASDHPPT, DEPDC5, AADACL2, CBX5, AGTR1, EEF1AKMT1, UBC, RB1, AP3M1, SUCLG2, LRP11, GOLGA3, ARRDC3, CNKSR3, ARHGEF2, ZNF177, PSPN, BUB1, USH1G, MT2A, MMACHC, HPS1, ACADM, NIP7,
OR51I2, PPCS, KCNE4, CDC37, DRAP1, CASC2, SELPLG, NPHP4, GPR180, TACC2, PAQR5, RUNX1, ENTPD4, SORCS2, DPYS, PSTK, EIF2AK4, TPST1, ATP1B2, USPL1, IGF2BP3, MTCH2, MRPL1, VPS41, DSEL,
OR8H2, TMEM126B, WDFY2, AK5, CYBRD1, CUL7, GMFB, DSCR4, LCTL, FKBP14, SLC25A28, SRP68, MVP, AICDA, IFT88, QKI, ARSB, QSER1, XPO5, ZNF684, MAP3K12, MERTK, GABRA3, XRCC4, PCDHB4,
PLPP1, DLG4, TBC1D5, ACTR1A, SNRPN, VSX2, MAP3K4, POGLUT3, FOXD1, ZCCHC17, IRAK1, NRP1, IFNG, RUNX2, EEIG2, ZNF274, COMMD3, OR2L2, STXBP3, VDAC2, SYNGR3, CDK8, HIPK2, LHX2, CAMK2D,
CMTM7, ZMPSTE24, ETV5, NXF3, SPRY2, ZNF382, RER1, COL6A1, SSX2IP, BMI1, OR52B4, METTL5, KLRG1, TICAM2, KDELR3, WDHD1, PARK7, UBE2G2, ANP32A, CLTC, FARSA, TMED5, HLCS, NOCT, KRTAP21-2,
MED4, LDOC1, FBXO11, MRPS15, ATP1B4, TBCC, UTP20, DAPK3, ZDHHC18, GABRA4, RAB6B, HAT1, METTL8, OR56B1, SGCB, LAGE3, KLF12, COL18A1, VPS36, CILK1, HSD17B6, TSPAN16, MAGEB10, CCDC88A, TRIM9,
GBE1, CDC14B, NIT2, NBEAL1, CDCA4, NFIX, GPNMB, MID1IP1, TTC3, B4GALT7, CDCA7, DNAJB6, ARCN1, WASHC5, RPL24, ZC3HAV1L, BMAL2, RNF11, THAP11, DNAL1, MRAP, MPP1, YY1, WDR17, ASXL1,
LAX1, PIM1, SLC25A15, FOXD3, CNNM2, DEPDC1, QRFP, ULK4, VPS35, LMAN1, POU2AF1, CBS, PCM1, COMMD4, EIF1B, ELOVL5, AKAP7, CTTNBP2NL, PSAT1, TRPV4, MET, OR4C16, LYVE1, RAN, PKN2,
UST, TMEM53, RFX1, STAM2, NCDN, CLEC14A, LGALS1, TRAF3, ACAT1, ULK2, MRPS10, ARFGAP3, BSG, METTL4, GMPPA, ANKRD13C, NFAT5, RNF6, TIMM9, RELB, GAP43, PPIL1, MGAT2, RNF186, YTHDF3,
ACTG1, PSMD14, BTF3L4, LIPA, KIAA1586, PRKRA, CLIC2, PABPC1, CDKN2C, ANP32CP, MT1H, RAB2A, NAT9, SELP, PSPH, KRI1, IGLV3-25, SERTAD4, C1GALT1, UBE2O, OSBPL8, NMD3, CUL1, KIF13A, THOC6,
SERPINH1, DDX3Y, CDH3, EIF5B, CHST10, TMEM45A, SMARCD3, TSPYL5, OR52J3, CEP290, LIPT1, SKAP2, STX1A, PIR, TSPYL6, PRKN, MRPS23, RAD51C, SOCS4, PUS7L, CKAP5, TCEA1, WNT9A, CLDND1, TRIM41,
OR2B6, PRC1, ATP8B2, GABRR2, MORN2, ANXA1, NDUFV3, DHX38, PRPH2, HESX1, ZDHHC8, SLC25A12, CDC50A, ZCCHC7, EIF6, DCTD, IDH3A, GLMN, ARHGAP42, CCR4, NUDT21, DBN1, ASNSD1, AP3B1, DDHD1,
ARF6, TP53

Low expression (2124):
TFAP2C, PAFAH1B3, PRDX2, SELENOW, DRC4, ANKRD13A, GNRH1, LITAF, FLOT2, SMG7, DGCR2, PEX26, TST, LRP5, OXR1, DHX15, SULT1C2, BAIAP2L1, ZCCHC4, MLANA, ATP13A3, MPST, AP1B1, ZDHHC12, PRKCD,
FLCN, RNF168, MRPL28, RALGPS2, PMVK, TSFM, AXIN1, PYROXD1, AGPAT2, STIM2, KCNIP4, MCCC2, POLR3K, MIGA2, HDHD5, OR13C4, RHOT2, RASSF7, ERCC6, LAMA5, LMTK2, SIX5, CIAO3, MXD1, PIGO,
B3GNT2, TMEM41A, FAM20B, PTPA, FAM107B, FLNB, AP2S1, ACAD8, TRAF3IP2, RANGAP1, SMYD5, AHDC1, CYP3A7, CLSTN3, STK35, ZSWIM2, RAI14, PLXNA3, ARID4B, MEIS1, MYO18A, TJP2, NRL, TRIOBP, OPA1,
ERMP1, TOR2A, TUFT1, MARK2, NRIP1, RPN1, AP1S3, RAB1B, SH3BP2, WDR24, CDCA7L, AGRN, RAB40C, WDR53, OR11H6, OR51G1, LUC7L, GFM2, GRK2, KRT76, SDC4, SEC23B, MRPL53, NFAM1, HAP1,
H2AC13, ESM1, EPB41, DAB2IP, TCF20, COX17, RFPL3, COL28A1, RUBCN, NUMA1, CPEB4, FAM110C, COLEC10, DNAJB11, RPS6KB2, ATG4D, SKP2, LY6E, OR52N2, CLMN, FCRL5, OR10Z1, IMPDH1, NFRKB, CYP2G1P,
RBM23, NUP133, CAV3, LIMK2, EDF1, LCE4A, TUBA8, NECTIN1, SLC9A8, ZNF148, CYB561, EFNA1, ACOT8, BID, HNF4A, RABGGTA, FH, OR10G3, KLHL11, TTC23, OR51J1, SBNO2, TRIM11, GABPAP1, SLC1A5,
KRT18, LDLRAD1, STAU1, HS3ST1, CD69, GBA2, EXOC8, TFEC, NOL12, RAMP2, TMCO4, PKP3, PIP4K2C, CLEC3B, TKFC, HMGB4, IL17RA, SLC22A5, CLPTM1, MAP3K1, DIP2B, LASP1, RPUSD1, NEK7, CDK5RAP2,
DSG2, STRN4, LRCH3, PLPP2, CLEC9A, LMBRD2, PICK1, LSR, RAI1, KRTAP19-4, OR10G6, ABHD5, TPD52L1, RBM20, LIG3, MCCC1, ACTR1B, TOR3A, FOXD4L3, SENP5, GAST, UBE2I, MAP3K9, TTLL7, NCBP2L,
TACC1, MSX2P1, PLS1, ADIPOR1, PIGQ, TAF5L, DOLPP1, IPPK, HACD2, ADAM15, SNAPC3, GRAMD2B, TMEM37, SH3BP1, TTLL11, FBXL5, EBP, PLEKHG3, SARS2, TRAF4, PBRM1, PLXNB1, CHTF18, PTPRK, OR7G1,
GPD1, EEF1D, CCNT2, WNT2, CYP11B1, LEMD3, DAP3, ASB11, F11R, VPS26B, KCNK1, AACS, LTB4R, TCL6, SAXO6, TMC6, SRPRA, TMEM87A, PGRMC1, ANAPC2, CST5, TAPT1, SPZ1, NHSL3, SERPINA4,
WDR37, RHBDF1, USF2, DCP2, GPR157, VCX2, GCNT7, NET1, ZDHHC3, STAP1, SFN, MRPS14, VAPB, MIXL1, SS18, H3-4, PNMT, XAGE2, GPHRB, CFHR4, TBC1D10A, DEFA3, SEL1L2, IGSF8, WWC1
